Gene set: HP_SELF_BITING
Species: Homo sapiens
Database: MSigDB 2026.2.Hs, Human Phenotype Ontology
Description: Self-biting. Habitual biting of one's own body. [https://orcid.org/0000-0002-0736-9199]
Exact source: HP:0012169

Members (13):
SYT1 RAI1 PIDD1 RNU4-2 NTRK1 RFX7 NEXMIF CEP104 FMR1 KICS2 ATP1A1 DNM1L FEM1B
